Gene list: MP:0000832 abnormal thalamus morphology
Species: Mus musculus
Database: Enrichr library MGI Mammalian Phenotype 2017
Set type: genes associated with a phenotype

Genes (37):
- Adcy1 (adenylate cyclase 1)
- Agtpbp1 (ATP/GTP binding protein 1)
- Agtr1a (angiotensin II receptor, type 1a)
- Agtr2 (angiotensin II receptor, type 2)
- Apaf1 (apoptotic peptidase activating factor 1)
- Arx (aristaless related homeobox)
- Atrn (attractin)
- Cacng2 (calcium channel, voltage-dependent, gamma subunit 2)
- Cd40lg (CD40 ligand)
- Ctnnb1 (catenin beta 1)
- Disc1 (disrupted in schizophrenia 1)
- Dyrk1a (dual-specificity tyrosine phosphorylation regulated kinase 1a)
- Epha4 (Eph receptor A4)
- Fezf2 (Fez family zinc finger 2)
- Fkbp8 (FK506 binding protein 8)
- Foxg1 (forkhead box G1)
- Cycs (cytochrome c, somatic)
- Hsd17b2 (hydroxysteroid (17-beta) dehydrogenase 2)
- Htt (huntingtin)
- Ireb2 (iron responsive element binding protein 2)
- Mapk8ip3 (mitogen-activated protein kinase 8 interacting protein 3)
- Mt3 (metallothionein 3)
- Mycbp2 (MYC binding protein 2, E3 ubiquitin protein ligase)
- Ncoa6 (nuclear receptor coactivator 6)
- Ncor1 (nuclear receptor co-repressor 1)
- Neurog2 (neurogenin 2)
- PCDHA
- Prnp (prion protein)
- Slc20a2 (solute carrier family 20, member 2)
- Sod2 (superoxide dismutase 2, mitochondrial)
- Sox2 (SRY (sex determining region Y)-box 2)
- Tal2 (T cell acute lymphocytic leukemia 2)
- Vac14 (Vac14 homolog (S. cerevisiae))
- Zdhhc13 (zinc finger, DHHC domain containing 13)
- Zfp423 (zinc finger protein 423)
- Zic3 (zinc finger protein of the cerebellum 3)
- Zic5 (zinc finger protein of the cerebellum 5)
